Organism: Mus musculus (genes given as human orthologs)
Source: Harmonizome dataset MPO Gene-Phenotype Associations
Set type: phenotype
Association: gene-phenotype associations from phenotyping studies of knockout mice
Measurement: association by various assays depending on phenotype

Genes (139):
- ADAD1 (adenosine deaminase domain containing 1)
- ADAM1A (ADAM metallopeptidase domain 1A (pseudogene))
- ADAM2 (ADAM metallopeptidase domain 2)
- ADCY10 (adenylate cyclase 10)
- ADCY3 (adenylate cyclase 3)
- ADGRG2 (adhesion G protein-coupled receptor G2)
- AGFG1 (ArfGAP with FG repeats 1)
- AGTPBP1 (ATP/GTP binding carboxypeptidase 1)
- AKAP4 (A-kinase anchoring protein 4)
- APOB (apolipoprotein B)
- ASPM (assembly factor for spindle microtubules)
- ATAT1 (alpha tubulin acetyltransferase 1)
- ATP1A4 (ATPase Na+/K+ transporting subunit alpha 4)
- ATP2B4 (ATPase plasma membrane Ca2+ transporting 4)
- BRWD1 (bromodomain and WD repeat domain containing 1)
- CADM1 (cell adhesion molecule 1)
- CATSPER1 (cation channel sperm associated 1)
- CATSPER2 (cation channel sperm associated 2)
- CATSPER3 (cation channel sperm associated 3)
- CATSPER4 (cation channel sperm associated 4)
- CATSPERD (catsper channel auxiliary subunit delta)
- CD59 (CD59 molecule (CD59 blood group))
- CDK16 (cyclin dependent kinase 16)
- CFTR (CF transmembrane conductance regulator)
- CHD5 (chromodomain helicase DNA binding protein 5)
- CHRNA7 (cholinergic receptor nicotinic alpha 7 subunit)
- CNOT7 (CCR4-NOT transcription complex subunit 7)
- CPLX1 (complexin 1)
- CST3 (cystatin C)
- CSTF2T (cleavage stimulation factor subunit 2 tau variant)
- CUL4A (cullin 4A)
- CYP17A1 (cytochrome P450 family 17 subfamily A member 1)
- CYP19A1 (cytochrome P450 family 19 subfamily A member 1)
- DNAH1 (dynein axonemal heavy chain 1)
- DNAJA1 (DnaJ heat shock protein family (Hsp40) member A1)
- DPCD (deleted in primary ciliary dyskinesia homolog (mouse))
- DYNLT2 (dynein light chain Tctex-type 2)
- ELK1 (ETS transcription factor ELK1)
- ENO4 (enolase 4)
- EPHB6 (EPH receptor B6)
- ESR1 (estrogen receptor 1)
- ETV5 (ETS variant transcription factor 5)
- EXO1 (exonuclease 1)
- FHL5 (four and a half LIM domains 5)
- FKBP4 (FKBP prolyl isomerase 4)
- FOXN1 (forkhead box N1)
- FSHB (follicle stimulating hormone subunit beta)
- FSHR (follicle stimulating hormone receptor)
- GALNTL5 (polypeptide N-acetylgalactosaminyltransferase like 5)
- GAPDHS (glyceraldehyde-3-phosphate dehydrogenase, spermatogenic)
- GMCL1 (germ cell-less 1, spermatogenesis associated)
- GOLGA3 (golgin A3)
- GOPC (golgi associated PDZ and coiled-coil motif containing)
- H1-7 (H1.7 linker histone)
- HERC4 (HECT and RLD domain containing E3 ubiquitin protein ligase 4)
- HMGB2 (high mobility group box 2)
- HSPA4 (heat shock protein family A (Hsp70) member 4)
- HSPA4L (heat shock protein family A (Hsp70) member 4 like)
- ING2 (inhibitor of growth family member 2)
- INPP5B (inositol polyphosphate-5-phosphatase B)
- INSL5 (insulin like 5)
- INSL6 (insulin like 6)
- JUND (JunD proto-oncogene, AP-1 transcription factor subunit)
- KATNB1 (katanin regulatory subunit B1)
- KCNU1 (potassium calcium-activated channel subfamily U member 1)
- KDM3A (lysine demethylase 3A)
- KIT (KIT proto-oncogene, receptor tyrosine kinase)
- LDHC (lactate dehydrogenase C)
- LGR4 (leucine rich repeat containing G protein-coupled receptor 4)
- LIPE (lipase E, hormone sensitive type)
- LRP8 (LDL receptor related protein 8)
- MAK (male germ cell associated kinase)
- MAP3K4 (mitogen-activated protein kinase kinase kinase 4)
- MEIG1 (meiosis/spermiogenesis associated 1)
- MNS1 (meiosis specific nuclear structural 1)
- NECTIN2 (nectin cell adhesion molecule 2)
- NEURL1 (neuralized E3 ubiquitin protein ligase 1)
- NPEPPS (aminopeptidase puromycin sensitive)
- NPHP4 (nephrocystin 4)
- NUP210L (nucleoporin 210 like)
- NXF2 (nuclear RNA export factor 2)
- ODF1 (outer dense fiber of sperm tails 1)
- ODF2 (outer dense fiber of sperm tails 2)
- OPRM1 (opioid receptor mu 1)
- PCSK4 (proprotein convertase subtilisin/kexin type 4)
- PGK2 (phosphoglycerate kinase 2)
- PICK1 (protein interacting with PRKCA 1)
- PIP5K1A (phosphatidylinositol-4-phosphate 5-kinase type 1 alpha)
- PLA2G3 (phospholipase A2 group III)
- PLA2G6 (phospholipase A2 group VI)
- PLTP (phospholipid transfer protein)
- PRKACA (protein kinase cAMP-activated catalytic subunit alpha)
- PRND (prion like protein doppel)
- PRSS21 (serine protease 21)
- PSME4 (proteasome activator subunit 4)
- RABL2A (RAB, member of RAS oncogene family like 2A)
- ROPN1 (rhophilin associated tail protein 1)
- ROS1 (ROS proto-oncogene 1, receptor tyrosine kinase)
- RXRB (retinoid X receptor beta)
- SEPTIN4 (septin 4)
- SERPINA5 (serpin family A member 5)
- SH2B1 (SH2B adaptor protein 1)
- SIRT1 (sirtuin 1)
- SLC26A4 (solute carrier family 26 member 4)
- SLC26A8 (solute carrier family 26 member 8)
- SLC9C1 (solute carrier family 9 member C1)
- SLIRP (SRA stem-loop interacting RNA binding protein)
- SMCP (sperm mitochondria associated cysteine rich protein)
- SMPD1 (sphingomyelin phosphodiesterase 1)
- SOX8 (SRY-box transcription factor 8)
- SPACA1 (sperm acrosome associated 1)
- SPAG16 (sperm associated antigen 16)
- SPAG6 (sperm associated antigen 6)
- SPAG9 (sperm associated antigen 9)
- SPEM1 (spermatid maturation 1)
- SPMAP2 (sperm microtubule associated protein 2)
- STRBP (spermatid perinuclear RNA binding protein)
- STYX (serine/threonine/tyrosine interacting protein)
- TAF4B (TATA-box binding protein associated factor 4b)
- TAF7L (TATA-box binding protein associated factor 7 like)
- TALDO1 (transaldolase 1)
- TBC1D20 (TBC1 domain family member 20)
- TEKT2 (tektin 2)
- TEKT3 (tektin 3)
- TEKT4 (tektin 4)
- TMF1 (TATA element modulatory factor 1)
- TNP1 (transition protein 1)
- TNP2 (transition protein 2)
- TRIP13 (thyroid hormone receptor interactor 13)
- TRPV6 (transient receptor potential cation channel subfamily V member 6)
- TSSK6 (testis specific serine kinase 6)
- TTLL1 (TTL family tubulin polyglutamylase complex subunit L1)
- TTLL5 (tubulin tyrosine ligase like 5)
- UBE2B (ubiquitin conjugating enzyme E2 B)
- VDAC3 (voltage dependent anion channel 3)
- VDR (vitamin D receptor)
- VPS54 (VPS54 subunit of GARP complex)
- ZBTB16 (zinc finger and BTB domain containing 16)
- ZPBP (zona pellucida binding protein)

Gene set: asthenozoospermia
loss or reduction of the mobility of the spermatozoa, frequently associated with infertility (Mammalian Phenotype Ontology, MP_0002675)
Link: http://www.informatics.jax.org/searches/Phat.cgi?id=MP:0002675
